# positive regulation of triglyceride transport

Organism: Arabidopsis thaliana
Source: Gene Ontology annotations
Aspect: biological process
Evidence codes: IGI genetic interaction; IMP mutant phenotype

Any process that activates or increases the frequency, rate or extent of triglyceride transport.

Genes annotated directly (2):
- AT1G33265 (Transmembrane proteins 14C): acts upstream of or within, IGI with AT2G38550 PMID:32019874; IMP PMID:32019874
- AT2G38550 (Transmembrane proteins 14C): acts upstream of or within, IGI with AT1G33265 PMID:32019874; IMP PMID:32019874

Identifier: GO:1905885
Synonyms: positive regulation of triacylglycerol transport; up regulation of triacylglycerol transport; up regulation of triglyceride transport; up-regulation of triacylglycerol transport; up-regulation of triglyceride transport; upregulation of triacylglycerol transport
Parent terms: is a positive regulation of acylglycerol transport; is a regulation of triglyceride transport
Regulates: positively regulates triglyceride transport
